Organism: Homo sapiens
Source: miEAA, NPInter mature

microRNAs (1):
- hsa-miR-22-3p

microRNA set: RP11-692D12.1
